AC073072.5
Homo sapiens, miEAA, NPInter mature

microRNAs (3):
- hsa-miR-376c-3p
- hsa-miR-7153-5p
- hsa-miR-106a-3p
